Curated Gene Ontology annotations of one organism
Evidence codes: IDA direct assay; IPI physical interaction

positive stranded viral RNA replication (biological process, GO:0039690)
- ORF2a (RNA-directed RNA polymerase 2a): involved in, IDA PMID:22318148
- ORF1a (Replication protein 1a): involved in, IDA PMID:22318148

host cell cytoplasm (cellular component, GO:0030430)
- ORF2a: located in, IDA PMID:22318148
- ORF1a: located in, IDA PMID:22318148

host cell endoplasmic reticulum (cellular component, GO:0044165)
- ORF3b (Capsid protein): part of, IDA PMID:21209103

protein binding (molecular function, GO:0005515)
- ORF2a: enables, IPI with UniProtKB:P03588 PMID:20805477
- ORF1a: enables, IPI with UniProtKB:P03594 PMID:20805477; enables, IPI with UniProtKB:Q04947 PMID:20805477; enables, IPI with UniProtKB:Q12402 PMID:20805477

Organism: Brome mosaic virus
